Organism: Bos taurus
Source: Gene Ontology annotations
Aspect: biological process
Evidence codes: IEA electronic annotation; ISS sequence or structural similarity

Genes annotated directly (4):
- TGFB1 (transforming growth factor beta 1): involved in, ISS
- PMS2 (PMS1 homolog 2, mismatch repair system component): involved in, IEA
- TNFSF13 (TNF superfamily member 13): involved in, IEA
- MSH2 (mutS homolog 2): involved in, IEA

GO term: positive regulation of isotype switching to IgA isotypes
Any process that activates or increases the frequency, rate or extent of isotype switching to IgA isotypes.
Identifier: GO:0048298
Synonyms: positive regulation of class switch recombination to IgA isotypes; positive regulation of class switching to IgA isotypes; positive regulation of isotype switch recombination to IgA isotypes; up regulation of isotype switching to IgA isotypes; up-regulation of isotype switching to IgA isotypes; upregulation of isotype switching to IgA isotypes
Parent terms: is a positive regulation of isotype switching; is a regulation of isotype switching to IgA isotypes
Regulates: positively regulates isotype switching to IgA isotypes
